GO term: establishment of mitotic spindle localization
Species: Candida tropicalis MYA-3404
Database: Gene Ontology annotations
Description: The cell cycle process in which the directed movement of the mitotic spindle to a specific location in the cell occurs.
Identifier: GO:0040001
Synonyms: establishment of mitotic spindle localisation; mitotic spindle positioning; mitotic spindle positioning or orientation; spindle positioning involved in mitotic cell cycle
Parent terms: is a establishment of spindle localization; is a microtubule cytoskeleton organization involved in mitosis
Child terms with annotated genes: establishment of mitotic spindle orientation (2)
Aspect: biological process
Evidence codes: IEA electronic annotation

Genes annotated directly (1):
- CTRG_02518 (uncharacterized protein): acts upstream of or within, IEA

Further genes annotated to more specific terms (1):
- NIP100 (Nip100p)
